GO term: cytoplasm protein quality control by the ubiquitin-proteasome system
Species: Aspergillus nidulans FGSC A4
Database: Gene Ontology annotations
Description: The chemical reactions and pathways resulting in the breakdown of misfolded proteins in the cytoplasm, which are targeted to cytoplasmic proteasomes for degradation.
Identifier: GO:0071629
Synonyms: cytoplasm-associated proteasomal ubiquitin-dependent protein breakdown; cytoplasm-associated proteasomal ubiquitin-dependent protein catabolism; cytoplasm-associated proteasomal ubiquitin-dependent protein degradation; ubiquitin-dependent catabolism of misfolded proteins by cytoplasm-associated proteasome
Parent terms: is a proteasome-mediated ubiquitin-dependent protein catabolic process; is a cytoplasm protein quality control; part of cellular response to misfolded protein
Aspect: biological process
Evidence codes: IEA electronic annotation

Genes annotated directly (3):
- ANIA_00927 (putative 26S proteasome-associated ubiquitin C-terminal hydrolase): involved in, IEA
- fes1 (Hsp70 nucleotide exchange factor fes1): involved in, IEA
- npl4 (nuclear protein localization protein 4): involved in, IEA
